Organism: Homo sapiens
Source: miEAA, MNDR precursor

microRNAs (12):
- hsa-mir-509-1
- hsa-mir-486-1
- hsa-mir-151a
- hsa-mir-203a
- hsa-mir-663a
- hsa-mir-664a
- hsa-mir-1184-1
- hsa-mir-451a
- hsa-mir-371a
- hsa-mir-1972-1
- hsa-mir-124-3
- hsa-mir-124-2

microRNA set: Kidney Failure Chronic
